Organism: Homo sapiens
Source: Orphanet rare diseases and associated genes

Associated genes (1):
- PITX2 (paired like homeodomain 2): disease-causing germline mutation(s), PMID:15591271

Disease: Ring dermoid of cornea
Ring dermoid of cornea is characterised by annular limbal dermoids (growths with a skin-like structure) with corneal and conjunctival extension. Less than 30 cases have been described. Transmission is autosomal dominant and mutations in the PITX2 gene have been suggested as a potential cause of the condition.
Identifier: ORPHA:91481
Parent terms: is a Genetic eye tumor; is a Rare eye tumor
